Organism: Homo sapiens
Source: Probes & Drugs

Targets (4):
- LIMK1 (LIM domain kinase 1): inhibitor; biochemical pActivity 7.64
- LIMK2 (LIM domain kinase 2): inhibitor; biochemical pActivity 7.8
- TESK1 (testis associated actin remodelling kinase 1): inhibitor; biochemical pActivity 5.95
- TESK2 (testis associated actin remodelling kinase 2): inhibitor; biochemical pActivity 6.38

Compound: PMID22902653C30
